Organism: Macaca mulatta
Source: Gene Ontology annotations
Aspect: biological process
Evidence codes: IEA electronic annotation

Genes annotated directly (1):
- SLC39A8 (solute carrier family 39 member 8): involved in, IEA

GO term: mercury ion transport
The directed movement of mercury (Hg) ions into, out of or within a cell, or between cells, by means of some agent such as a transporter or pore.
Identifier: GO:0015694
Synonyms: mercury transport
Parent terms: is a transition metal ion transport; is a monoatomic cation transmembrane transport; part of detoxification of mercury ion
